Organism: Mus musculus
Source: Gene Ontology annotations
Aspect: molecular function
Evidence codes: IBA biological aspect of ancestor; IDA direct assay; IEA electronic annotation; ISO sequence orthology

Genes annotated directly (3):
- Grm1 (glutamate receptor, metabotropic 1): enables, IDA (part of phospholipase C-activating G protein-coupled receptor signaling pathway; part of synaptic signaling via neuropeptide; has input Gnaq; directly positively regulates G protein activity) PMID:27276689; IBA; IEA; ISO
- Grid1 (glutamate receptor, ionotropic, delta 1): enables, IEA; ISO
- Grm5 (glutamate receptor, metabotropic 5): enables, IBA

GO term: G protein-coupled receptor activity involved in regulation of postsynaptic membrane potential
A G protein-coupled receptor activity occurring in the postsynaptic membrane that is part of a GPCR signaling pathway that positively regulates ion channel activity in the postsynaptic membrane.
Identifier: GO:0099530
Synonyms: G-protein coupled receptor activity involved in regulation of postsynaptic membrane potential
Parent terms: is a G protein-coupled receptor activity
